Gene list: ANLN
Species: Homo sapiens
Database: Harmonizome dataset Pathway Commons Protein-Protein Interactions
Description: anillin, actin binding protein. This gene encodes an actin-binding protein that plays a role in cell growth and migration, and in cytokinesis. The encoded protein is thought to regulate actin cytoskeletal dynamics in podocytes, components of the glomerulus. Mutations in this gene are associated with focal segmental glomerulosclerosis 8. Alternative splicing results in multiple transcript variants encoding different isoforms. [provided by RefSeq, Oct 2014] (NCBI Entrez Gene Database, 54443)
Link: http://www.ncbi.nlm.nih.gov/gene/54443
Set type: interacting protein
Association: protein-protein associations from low-throughput or high-throughput protein-protein interaction data
Measurement: association by data aggregation

Genes (979):
TTK, LGALS1, RXRB, ARFGEF2, HCFC2, TUBB1, CSF1, TANC2, COPB1, CDC26, RNF130, ERAL1, LRRC1, CDK3, NFKB2, CHD7, RPL3, HAUS7, TUBG1, SNRPE, MYH9, YBX3, NF1, SRP19, WIPF1,
XYLT1, UBTF, GTPBP1, KIF27, GULP1, KPNA2, MFHAS1, BAHCC1, STK24, SBNO2, DOCK5, TRAK1, XRN2, COPG1, IPO5, U2AF2, RPS6KB2, ZC3H18, HNRNPA0, CEP55, PSMC5, PARP4, CACNA1G, BUB3, CSMD2,
ELP1, SRSF7, KIF12, ETV3, FUBP1, VPS33B, RUVBL2, MAP3K1, TSG101, ZNF638, MAGEB10, SFPQ, PLEKHH1, CPSF3, WDFY3, BAZ1A, AP3B1, MSH6, H3-3A, MAP1A, CCT6A, PPA2, ECT2, DIAPH1, SMCHD1,
UBL4A, TAF5L, PKP3, H2AZ1, BRIX1, PSMC2, MYO18A, USP48, PSTPIP2, FAF2, KIF4A, CDC27, SRSF2, CLP1, DDX39B, DDX3X, NOLC1, PRKAR1B, HIRA, MED16, ACTR1A, TRRAP, CHAF1B, WRNIP1, KMT2A,
NPR1, SNRNP70, SNUPN, YY1, AIFM2, CHEK1, DNAJA1, NELFCD, ST6GALNAC6, CDC16, RBM15, DDX19B, USP36, NUP93, HSP90B1, ACTL6A, ZNF326, FYTTD1, PDLIM7, PABPN1, EXOC7, SUCLG1, DNAJC13, UBE2S, SREK1,
TXN, CPSF1, EHHADH, PML, ELF2, SEC24C, PLEC, BRD7, NPM1, CCNB1, RBFA, MORF4L2, PAXIP1, ARFGAP1, CDC42EP1, COPB2, PKM, ARF4, NRDC, RPS19, RUNX2, DCTN1, MYO15B, ZFHX3, UBA1,
TIAL1, ATR, TEX2, HLTF, HNRNPC, HIC2, MAP2K3, SMARCD1, MCTP2, SRSF1, HELLS, TNFAIP2, EPC1, GCN1, CAND1, MED12, CDV3, POLR3A, CNTN5, XRCC6, RAD18, EIF2B4, KPNA1, EIF3I, TUBGCP3,
LAS1L, IQGAP1, TUBGCP2, RIMS2, PPP1CA, YWHAE, PAK4, DEPDC7, AP1B1, INSM1, GSPT1, MRE11, MAP3K5, CAPG, MAGI1, ZZEF1, NACC1, ZBTB18, XKRX, PDCD6IP, COPS3, AKAP8, EXOC4, MDN1, ALPK3,
EHMT1, ANAPC2, PGD, SNRPA, DDX39A, SNRPD2, TBL2, PSMA3, MCF2L2, NFIC, NRG1, SAMD9L, ARHGEF2, EPS8L2, POLE, CSE1L, RPP30, GPR158, NUF2, ARGLU1, BLM, NCOR1, PLOD2, KCNG3, SNRPD3,
MVP, RUVBL1, EIF2S2, RPL22, GNA14, MAX, CLASP1, PSMC6, POLR2A, VIM, SNX19, CHD4, MAP2K2, EFTUD2, FRMD6, ZBTB7C, MAP2K4, UPF1, BZW2, FEN1, FHOD1, TUFM, AP4B1, BID, SF3A3,
HK1, EXOSC1, GATAD2B, SHANK2, SCAF8, DMAP1, PLA2G4A, DDX46, CCT4, NONO, DNM1L, SRP72, OBSCN, ACTB, MUC3A, HSPA8, CTBP1, MELK, PUF60, EIF4G2, RBMX, RAE1, ARID1A, HNRNPA3, ARG1,
TNR, SHC1, FZR1, EIF4A2, SMARCAD1, CNOT4, HNRNPD, MTA2, PRKDC, CTNND1, SNRPF, EXOSC6, RNF17, NCOR2, GATAD2A, HNRNPF, BRD8, TAOK1, CARD10, CDC73, CAPZA1, RPS25, CFAP91, EEFSEC, DYNC1LI1,
FRMPD4, SRSF4, PPP2R1A, CCT8, AURKA, H2AC4, DDX19A, ADAMTS20, HNRNPU, AJAP1, TPH1, MSH2, PRP4K, ILK, PPP2R3B, FANCD2, BCAS2, MTREX, SCRIB, EXOC1, EIF3L, LRP1B, FAF1, CDC23, MAP7D1,
POGZ, KNL1, ACACA, CYP2U1, UMPS, HNRNPH1, DNAH8, ETV6, PREX2, UNC45A, LCN12, FZD10, AFG2B, TRIP12, ABCB1, CWC15, TDG, MATR3, NUDC, PSMC1, POLR3D, DDX21, DDX23, RANGAP1, WDR18,
TCP1, TPR, PIK3R4, MTRF1, ANXA7, NIPBL, BTAF1, ANAPC1, ILF2, GMPS, UBA5, ACTR2, UBN1, ATRX, DOCK8, RRP1B, RFX1, RPL36, SRRM1, HSPD1, ACIN1, TRAP1, STAG1, PPFIA1, DNM2,
ORC3, UBE2M, HSP90AA1, EBNA1BP2, TUBA4A, SNW1, RPL8, SDF4, HIP1R, RPS18, CDK9, RNF32-DT, EIF4A3, FERMT1, HNRNPM, ZNF703, CLSTN1, ABCF3, PARP1, ENAH, MRPL14, ZC3HC1, TUBA1C, MIDEAS, TRIM28,
SMYD4, PCNT, RPL13, UCHL5, COPS6, DRG1, RAB11FIP5, SNAPC4, CKAP4, COPA, EXOC2, AHNAK, AFG2A, ATM, HNRNPA1, TWF1, SUMO1, QPCTL, WAPL, SH3KBP1, PALD1, HSP90AB1, NBN, FIP1L1, RPL7A,
SEC23A, SART1, NIBAN2, NAV3, RBM4, SMARCE1, MAST4, PSMD3, CCT3, RPLP0, SLC25A10, RBM45, OTUD4, ATP5F1C, LMO7, GTF3C4, PAK1, CPNE3, SQOR, PTBP2, NUP37, PARVB, CLINT1, SRRM2, DENND6B,
TUBA3E, SND1, CBFB, FAM117B, RPL4, EHD4, CYBA, RANBP2, MTA3, RPL23A, EDC4, RIF1, ARID5B, C4A, ANAPC7, RPS2, EIF2D, TUBB3, PARVA, MED4, TMPO, FOXC2, EWSR1, BCL7C, INTS13,
RALY, PELP1, SHE, RFC4, HOXA10, RPL24, THRAP3, CTNNA1, H2BC14, VPS33A, IGF2BP2, RPL12, DDX47, KTI12, BPTF, LRRC40, TAF9, RFX7, DDX42, BRD2, TMPRSS11A, ILF3, COPG2, SRSF6, TAF10,
AGPAT1, PDLIM4, FERMT3, PITX2, ZNF740, RPS3, VPS51, CTTN, INTS6, BRWD1, SNRNP200, PSMD11, DDX17, RFC5, PSMC4, ITPK1, PFKP, KARS1, RBBP7, PRPF3, NUDT21, INTS8, ELAVL1, SF3B4, PDS5B,
CHD1L, PSMD12, YLPM1, SMC1A, NR2F6, TMEM131L, PWP1, GEMIN4, PRPF8, HSD17B4, CNOT12, UBC, DYNC1H1, RBBP4, TARDBP, MARK2, CPSF4, SMC6, CALCOCO2, GAPDH, PRR11, SH3RF1, KIF21A, FOSL2, APBB1IP,
SRSF5, JUN, VPS36, SRSF11, FANCM, OPHN1, AGK, CNOT1, NUP107, EHD1, ABRA, POLG, GTF2I, IPO9, KHDRBS1, EXOSC10, SEPTIN7, DTYMK, NAT10, KDM1A, SMC3, SNRNP40, SENP3, DYNC1LI2, NAIP,
TLN1, CNOT11, GEMIN5, LUC7L2, CALD1, DPF2, SERPINH1, PFDN2, RIOK1, EIF3G, NUP98, SFI1, RPS21, KANK2, ERCC6L, STAB1, BUB1B, PSMD2, ZNF541, DHX58, TRPM1, DIP2B, CDK5RAP2, RFX5, EP400,
FANCI, CDC5L, VRK1, CCT2, EIF3B, GEMIN6, SYNE1, SMC4, MAGED2, BRD4, PRPF40A, RPL26L1, CCM2L, CTR9, HSPB1, BZW1, AHNAK2, RNF2, TUBB4B, DDX1, SETX, TNPO1, CKAP5, SUPV3L1, RUNX1,
PFKM, CHD3, CLEC11A, RAG1, ELFN1, PRKAG1, NELFB, HSPA6, SF3A2, SYNCRIP, MED12L, RCOR1, GNB3, POLR2E, ACTC1, PLK1, XPO5, TOX4, SEC31B, ANXA11, OLA1, RPS13, TMOD3, DDX51, LMNA,
DDX24, NUP153, SSUH2, SEPTIN9, SUGT1, ETF1, TRUB1, GSK3B, NOMO2, SGO2, HUWE1, NCAPG, IMMT, DNAJB12, CCT7, ADNP, RBBP5, SRSF3, RTCB, SMARCC1, SMARCB1, MCM4, SNRPA1, SIN3A, POP4,
DYNLRB1, DDX41, SACS, ATP5PO, INTS3, TAF15, GTF3C1, SPATA31H1, PRPF19, LIMS1, POLR3E, PRPF6, NPC1L1, KALRN, STAT3, PPP2R1B, LRWD1, RPS27L, VASP, FUS, SMC2, DOCK2, RPL19, RAD50, XPO6,
YEATS4, TPX2, PELO, HNRNPAB, MLH1, HTATSF1, PKN2, LBX2, GABRR1, YTHDC2, SUPT16H, KIF20B, NRF1, MAP2K7, WDR33, GNAS, RRM1, PTBP3, TAF12, ARHGEF1, PPIP5K2, NCAPD2, ARF5, CFL1, PRCC,
SEC11C, INTS12, PHF20, CHERP, EIF2S3, TUBGCP4, INTS1, KIF11, PABPC1, SCYL2, KIAA0319, SUCLG2, NR2C2, CAVIN3, LDLRAP1, TENM2, TNS2, TUBB6, NCAPH, EIF5B, SHOC2, SRP54, FN1, PBRM1, NUP155,
RACGAP1, CUL1, PPM1D, IPO7, PLRG1, UBA52, ARID4B, SIPA1L3, CPSF2, KIFBP, KANSL1, GTF3C5, ZC3H7B, MYO1D, SMN2, CENPV, TUBB, KLF10, USO1, DCTN2, NSF, CNOT10, CNOT3, GSDME, ABCA9,
MORF4L1, HNRNPK, CSTF3, SNX2, NDC80, MYC, IL1B, PCF11, ROCK2, TAF2, COPS5, SMARCA2, RAD21, NUCLEOLIN, DHX9, DHX8, KIF2C, HSPA5, SPEN, PDHA2, U2SURP, RPRD2, TRABD2A, YAF2, EPB41L3,
PSMD1, CHD8, U2AF1, RBM10, EIF3H, GTPBP4, GTF3C2, ZNF106, ABCA1, HDAC1, USP10, LUZP1, ARAP1, MUC5AC, MACF1, DPM1, DIAPH3, MAP3K7, RBM7, GFPT1, DENND3, STAG2, METTL13, SMARCA5, DHX15,
RFC2, GOLGB1, RING1, WDR5, WIZ, THOC1, KMT2D, CDC20, H1-1, TLN2, PHF6, MPP2, DUSP15, BICRA, RAVER1, GPS2, SF3B3, SMARCC2, CEP170, NSUN5, ERCC1, HSPA12A, CROCC, ZBTB40, PUM2,
LGALS7B, PRG4, PHGDH, PCBP1, TRIM21, ZNF354B, PURA, RPL31, SNRPD1, MIB1, ZNF586, USP24, HDAC2, PADI2, CCNT1, MATN4, SPTBN1, HOXB5, SPTAN1, ATP6V1D, MLKL, MRTFA, SF3B1, IL16, SEC23B,
ARCN1, HDLBP, UBE2N, MYBBP1A, BUB1, TPP1, DDX6, MBD3, GTF3C3, DDB1, AURKB, PSMC3, CDK1, FLNA, AQR, UPF2, HNRNPR, POLR1C, EXOC5, BCLAF1, TRMT1L, NR2F2, TBL1XR1, EXOC3, SEH1L,
RBFOX2, CSK, SQSTM1, FASTKD1, RFC3, DIDO1, SRP68, ERP44, SYMPK, HADHB, EIF2S1, MAP7, PCBP2, RALGAPA1, EEF1A1, MAD1L1, ERBIN, RPS6KA4, ARFIP1, MRGBP, NPTX2, DSP, EPPK1, SF3B2, NFIL3,
HNRNPA2B1, DACT1, PSMD13, USP39, KPNB1, RPS14, PUM1, CPSF7, MEN1, ACACB, THOC2, PRRC2A, ABCF1, UQCRFS1, LRRC47, TNFRSF18, SF3A1, SDHA, DIRAS2, UBE2Q1, PICALM, SNX12, RBM17, LENG9, DDX5,
CDK12, RPS16, SNRPB2, CCT5, SMTN, OXSR1, DOCK1, EIF3E, RBM39, G3BP2, FASN, MAGEE2, ITGAL, BABAM1, PTBP1, EIF4A1, THAP1, CDKN2AIP, RBM14, SHROOM3, IK, LOX, BRD10, ORC2, PNN,
POLD1, HBS1L, TRIP13, API5
